nucleotide-excision repair complex
Mus musculus, Gene Ontology annotations

Any complex formed of proteins that act in nucleotide-excision repair.

Identifier: GO:0000109
Parent terms: is a nuclear protein-containing complex
Child terms with annotated genes: nucleotide-excision repair factor 1 complex (3); nucleotide-excision repair factor 3 complex (3); ERCC4-ERCC1 complex (5); XPC complex (3)
Aspect: cellular component
Evidence codes: IBA biological aspect of ancestor; IEA electronic annotation; ISO sequence orthology; ISS sequence or structural similarity

Genes annotated directly (5):
- Ercc5 (excision repair cross-complementing rodent repair deficiency, complementation group 5): part of, ISS; ISO
- Ercc8 (excision repaiross-complementing rodent repair deficiency, complementation group 8): part of, ISO; IBA; IEA
- Ercc4 (excision repair cross-complementing rodent repair deficiency, complementation group 4): part of, IEA; ISO PMID:10644440
- Ercc1 (excision repair cross-complementing rodent repair deficiency, complementation group 1): part of, ISS; IEA; ISO; ISO PMID:3290851
- Xpc (xeroderma pigmentosum, complementation group C): part of, ISS; IEA; ISO

Genes annotated directly: part of, IEA; ISO (4):
- Cul4a (cullin 4A)
- Ddb1 (damage specific DNA binding protein 1)
- Pold1 (polymerase (DNA directed), delta 1, catalytic subunit)
- Rbx1 (ring-box 1)

Further genes annotated to more specific terms (8):
Bivm, Cetn2, Ercc3, Rad23b, Slx4, Xpa, Xrcc1, Xrcc4
